Organism: Rattus norvegicus
Source: Gene Ontology annotations
Aspect: biological process
Evidence codes: ISO sequence orthology

Genes annotated directly (1):
- Wee2 (WEE2 oocyte meiosis inhibiting kinase): involved in, ISO

GO term: female pronucleus assembly
Assembly of the haploid nucleus of the unfertilized egg.
Identifier: GO:0035038
Parent terms: is a nucleus organization; is a organelle assembly; part of single fertilization
